Organism: Mus musculus
Source: miEAA, miRTarBase mature

microRNAs (1):
- mmu-miR-425-5p

microRNA set: Atp11a
